pore formation during contractile vacuole discharge
Dictyostelium discoideum, Gene Ontology annotations

The formation of a transient pore in the plasma membrane and the attached contractile vacuolar membrane, to release water from the cell. This process does not involve fusion of the two membranes.

Identifier: GO:0140028
Parent terms: is a exocytic process; part of contractile vacuole discharge
Aspect: biological process
Evidence codes: IMP mutant phenotype

Genes annotated directly (2):
- phgA (RabGAP/TBC domain-containing protein): acts upstream of or within, IMP PMID:22323285
- DDB_G0274805 (SH3 domain-containing protein): acts upstream of or within, IMP PMID:24463811
